# FOXP1 (forkhead box P1)

Organism: Homo sapiens
Source: ChEA3 tissue library, breast
Content: genes co-expressed with the factor in samples of this tissue

Co-expressed genes (300):
MLLT3, RNF168, LMOD3, PCDHGA10, WIPF3, TTC28, NEGR1, RP11-694O4.1, ASB15, ME2, UBE2W, PLCE1, GPM6A, RP11-356M20.2, PPARA, NR6A1, NTNG1, VTI1BP1, C5orf63, GTF2IP13, EML6, SLC2A4, WIPF2, CCNI2, PHKG1,
SHOX, P2RY11, AC013470.8, CADPS, HMGN5, RP11-315D16.2, TPH1, BICC1, RP11-154D6.2, RP11-953B20.2, AC243587.1, HMGN2P5, GPR62, CCR10, RP4-569D19.5, ZNF26, FGF12, RAB41, BRICD5, Z97634.3, FAM107A, RP11-324H7.1, TREH, GDPGP1, FAM184B,
HOXC9, HSPA4, FGF8, RP3-399J4.2, GTF2H5, RP11-641D5.1, RP11-255B23.1, RPL31P11, TIMM13, NEDD4L, RP11-734E19.1, SYCE1L, MMP24, SKIL, RP11-179A10.2, SLC60A2P1, CRB1, HNRNPA1P54, RP11-229P13.2, POLR2L, ANK3, RP11-24B13.2, FUZ, PLEKHA3, ACVR2A,
UQCC3, RP11-64B16.2, RNASEK-C17orf49, CTC-534B23.1, AC004386.4, KLHL34, TMEM223, RP11-38O23.4, CATSPERH, RP11-345J4.5, SCYL3, ZC3H8, CISD3, LYRM1, CD47, RSPH9, BLOC1S1, UBXN11, CCDC107, GS1-257G1.1, FOXH1, RAD54L2, ZC3H18, PLD5, SRSF6,
TEN1-CDK3, CTD-2192J16.22, SPATA4, NEUROD1, GPATCH4, PLD4, RP11-58A17.2, CNNM2, PET100, NDUFA3, CPEB1, TNRC6B, JMJD8, RPL23AP65, CTC-479C5.12, ASLP1, EIF5AL1, SINHCAFP3, RP11-529J17.3, SLC25A37, RPL23AP38, MAVS, CHMP3, MIDEAS, PET117,
SIX3, BTBD7P1, CDH6, UPF3AP2, ZNG1C, RPSAP48, GOLM2, CASP6, ARHGAP19-SLIT1, GARIN2, DNASE1, ANKS1B, HMGN2P20, RNF24, RBM22P2, RAD9A, TFDP2, SLC24A2, EYA1, AC006509.7, PPT2-EGFL8, GS1-393G12.13, POFUT4, VDAC1P8, GTF2IRD1P1,
RP11-628J14.1, ZNRD2, RP11-480O10.2, CCDC74BP1, BORCS7, CDIN1, OSBPL6, DRC12, FRG1DP, LSMEM2, LCMT2, SUDS3P1, B3GAT2, LPAR4, RP11-468E2.4, MRTO4, DGCR6, RPL12P36, SOX11, ING2, RP11-155G14.1, TRAPPC5, CDHR2, NABP1, RP11-488C13.1,
RPL23AP31, SRA1, NCALD, EME1, EEF1A1P31, FKBP14, RP11-290O12.1, THTPA, CABP7, XXBAC-BCX105D18.9, SLITRK5, PRKAR2A, ZFP91-CNTF, RP11-354K4.1, POLR1G, COL19A1, SNX22, CORT, RP11-542C16.2, PTCD1, THAP3, NMT2, RP11-484L7.1, PPM1K, YIPF4,
ELOB, RP4-775C13.1, LY6K, NENF, ALKBH7, RPS7P8, MAFF, LENG1, GRK4, SNF8, RP5-928E24.4, SIL1, ISY1, TNFSF13B, NFATC2IP, CHRNE, ZNF333, PIAS2, MPHOSPH8, PLAG1, MESD, HMGN1P3, FDX2, SLC4A1APP1, PLIN3,
PTEN, HMGN1P38, ATG12, RAPGEF4, MXD3, MRPS11, MRGBP, SNX21, TTF1, CTU1, MMAB, APOBEC3C, WDR55, PARP1P1, RBM25, CBARP, U47924.6, APOOL, DNMT3A, TAF10, PLTP, PHAX, USP9YP35, MACC1, RP11-304C16.2,
SDCCAG8, ECI1, KLHL7, AC073055.2, RPLP0P2, SREK1IP1, AC009950.1, C12orf43, RIC3, CD72, RP11-362F19.2, DDX27, ZNF688, NUDT17, ECE2, RDH11, C14orf39, DOC2A, GRIN3B, FAM32A, ARID3A, GOLGA2P10, C1QTNF2, RAB29, IL10RB,
SLC25A11, RAB12, GCNT4, CRIPT, AVL9, YIPF2, SLITRK2, DKC1, NMT1, BRD9P2, NPRL3, RP11-358L22.2, GJD2, COA8, LYRM2, BAIAP3, AK1, PIGM, PPP2R3C, MAMDC4, FAM133DP, RPS26, IL19, CNTLN, PAQR8
